EIL2 (AT5G21120)
Arabidopsis thaliana, AGRIS AtRegNet

Unconfirmed direct targets, activated, PMID 9851977 (1):
ERF1
